Organism: Mus musculus
Source: TFLink, small- and large-scale evidence

Targets (6):
- Fas (Fas cell surface death receptor)
- Igf2 (insulin-like growth factor 2)
- Trp53 (transformation related protein 53)
- Nkx3-1 (NK3 homeobox 1)
- Tnfrsf10b (tumor necrosis factor receptor superfamily, member 10b)
- Egr1 (early growth response 1)

Transcription factor: Plag1 (pleiomorphic adenoma gene 1)
